GO term: mitotic cell cycle
Species: Dictyostelium discoideum
Database: Gene Ontology annotations
Description: Progression through the phases of the mitotic cell cycle, the most common eukaryotic cell cycle, which canonically comprises four successive phases called G1, S, G2, and M and includes replication of the genome and the subsequent segregation of chromosomes into daughter cells. In some variant cell cycles nuclear replication or nuclear division may not be followed by cell division, or G1 and G2 phases may be absent.
Identifier: GO:0000278
Parent terms: is a cell cycle
Child terms with annotated genes: mitotic cell cycle process (246)
Aspect: biological process
Evidence codes: IBA biological aspect of ancestor; IDA direct assay; IEA electronic annotation; IMP mutant phenotype; ISS sequence or structural similarity

Genes annotated directly (7):
- icpA (inner centromere protein, ARK binding region family protein): acts upstream of or within, IMP PMID:16339076
- nek2 (NEK family protein kinase): involved in, IDA (part of mitotic prophase; part of mitotic metaphase) PMID:39329697
- plk (polo family protein kinase): acts upstream of or within, ISS | involved in, IDA (part of mitotic metaphase; part of mitotic telophase) PMID:39329697
- cycB (G2/M-specific cyclinB): acts upstream of or within, IMP PMID:7699009
- kif9 (kinesin family member 9): acts upstream of or within, IMP PMID:23213391
- aurK (Aurora family protein kinase): acts upstream of or within, ISS
- dynB (dynactin 50 kDa subunit): acts upstream of or within, ISS

Genes annotated directly: involved in, IBA (16):
- anapc10 (anaphase promoting complex subunit 10)
- atr1 (ATR subfamily protein kinase)
- DDB_G0267904 (hypothetical protein)
- DDB_G0281889 (hypothetical protein)
- DDB_G0286465 (hypothetical protein)
- kif4 (kinesin family member 4)
- mybA (myb domain-containing protein)
- mybAA (myb domain-containing protein)
- mybD (myb domain-containing protein)
- mybQ (myb domain-containing protein)
- pho2A (protein phosphatase 2A catalytic subunit)
- spc97 (spindle pole body component 97)
- spc98 (spindle pole body component 98)
- tubA (alpha tubulin)
- tubB (beta tubulin)
- tubC (gamma tubulin)

Genes annotated directly: involved in, IEA (5):
clasp, culC, DDB_G0280205, DDB_G0284147, DDB_G0293984

Further genes annotated to more specific terms (237):
DDB_G0276689, culA, H3a, DDB_G0287381, DDB_G0288367, anapc3, fhkD, smc4, rasB, gapA, cenB, act7, act10, cdc45, cap, rasV, DDB_G0275495, pakC, DDB_G0283337, proB, spkA-2, act4, rsmB, mre11, dlpB,
rad9, proA, cycD, cdk1, DDB_G0284065, phg2, chcA, forH, dymA, mhkC, ppk1, mhkA, DDB_G0292066, racH, dwwA, scrA, rasX, rps6, DDB_G0277165, DDB_G0283099, DDB_G0276805, dhcA, pten, DDB_G0288819, act8,
sodC, ppp6C, ppp2r4, racQ, phdA, mus81, DDB_G0282241, lvsA, cdk8, dlpC, tacc1, cdc25, dynF, ndc80, DDB_G0273139, ak1, DDB_G0284175, kif10, mcm6, racL, vwkA, spkA-1, sun1, act20, cpnA,
DDB_G0284139, mlkA, DDB_G0278793, act19, racC, bub3, rasS, mhcA, napA, DDB_G0291285, forA, racO, rdiA, enlA, racF2, gins1, act16, fhkB, piaA, DDB_G0285313, DDB_G0272192, act2, psmC1, DDB_G0293786, ino1,
eb1, sun2, DDB_G0269744, pirA, H3b, kif12, act21, ap1b1, mhkD, pakB, racG, rapA, DDB_G0273611, dscA-2, DDB_G0277133, racA, rasY, DDB_G0280249, ctxB, mlcR, kif6, mcm2, DDB_G0284387, DDB_G0291894, DDB_G0284167,
DDB_G0273201, DDB_G0278701, anapc2, hbx4, kif13, act12, H3v1, DDB_G0274275, DDB_G0284219, cut5, hus1, ctxA, DDB_G0293498, act14, rapC, talA, corA, cryS, rasD, hd, polA1, paxB, act6, DDB_G0268216, DDB_G0279263,
rad17, smc2, hspc300, bub1, gskA, racF1, act5, myoC, racE, cks1, DDB_G0293300, DDB_G0270150, cluA, mhkB, abiA, DDB_G0278587, act1, rasW, mad1, cycA, sepA, rasZ, calA, anapc1, zizB,
DDB_G0274195, H3v2, DDB_G0279223, clc, act15, dtfA, racN, mtaA, nudE, dscA-1, polD2, cln3, epnA, rac1A, act11, rasC, pats1, DDB_G0290509, dlpA, DDB_G0282215, mcm4, vinA, DDB_G0280437, mlcE, DDB_G0279655,
racM, DDB_G0273727, rsmA, rgaA, DDB_G0279329, rac1B, gmfA, DDB_G0276779, DDB_G0279597, lig1, ndrC, act13, lis1, gxcT, DDB_G0279177, DDB_G0284227, kif2, forE, pakA, DDB_G0274805, DDB_G0281419, lmpA, H3c, DDB_G0275129, mps1,
DDB_G0289033, rac1C, act9, pkbA, rasU, rasG, arfA, sadA, mcm3, DDB_G0279649, dnmA, DAip1
